Organism: Homo sapiens
Source: Alliance of Genome Resources disease annotations
Evidence codes: IAGP association of genotype and phenotype

Associated genes (1):
- POLG2 (DNA polymerase gamma 2, accessory subunit): implicated, IAGP

Disease: mitochondrial DNA depletion syndrome 16B
A mitochondrial DNA depletion syndrome characterized by childhood onset of progressive neuroophthalmic manifestation including optic atrophy, mixed polyneuropathy, spinal and cerebellar ataxia and generalized chorea that has material basis in homozygous mutation in the POLG2 gene on chromosome 17q23.
Identifier: DOID:0070447
Synonyms: MITOCHONDRIAL DNA DEPLETION SYNDROME 16B (NEUROOPHTHALMIC TYPE); MTDPS16B
Parent terms: is a autosomal recessive disease; is a mitochondrial DNA depletion syndrome; is a choreatic disease; is a polyneuropathy; is a optic atrophy; is a Spinocerebellar Ataxias
